# negative regulation of primary miRNA processing

Organism: Gallus gallus
Source: Gene Ontology annotations
Aspect: biological process
Evidence codes: IEA electronic annotation

Any process that stops, prevents or reduces the frequency, rate or extent of primary microRNA processing.

Genes annotated directly (1):
- STAT3 (signal transducer and activator of transcription 3): involved in, IEA

Identifier: GO:2000635
Synonyms: negative regulation of pri-miRNA processing; negative regulation of primary microRNA processing
Parent terms: is a negative regulation of miRNA processing; is a regulation of primary miRNA processing
Regulates: negatively regulates primary miRNA processing
